Compounds and their targets, DGIdb
Organism: Homo sapiens
Each line gives the genes, then the name.

CHRM2 (DTC) -> NAPHMETHONIUM
CHRM2 (PharmGKB) -> FLUTICASONE/SALMETEROL
CHRM2 (TdgClinicalTrial) -> BETANECHOL
CHRM2 (TdgClinicalTrial); CHRM3 (TdgClinicalTrial) -> PSD-506
CHRM2 (agonist; GuideToPharmacology) -> [3H]OXOTREMORINE-M
CHRM2 (inhibitor; ChEMBL); CHRM3 (inhibitor; ChEMBL) -> SOLIFENACIN SUCCINATE
CHRM2 (inhibitor; GuideToPharmacology) -> SCH 57790
CHRM2 (inhibitor; GuideToPharmacology) -> LEVETIMIDE
CHRM2 (inhibitor; GuideToPharmacology) -> DEXETIMIDE
CHRM2 (inhibitor; GuideToPharmacology) -> THRX160209
CHRM2 (inhibitor; GuideToPharmacology); CHRM1 (inhibitor; GuideToPharmacology) -> CY3B-TELENZEPINE
CHRM2 (modulator; GuideToPharmacology) -> DIMETHYL-W84
CHRM2 (modulator; GuideToPharmacology) -> W-84
CHRM2 (modulator; GuideToPharmacology) -> WDUO3
CHRM2 (modulator; GuideToPharmacology) -> DUO3
CHRM2 (modulator; GuideToPharmacology) -> C7/3-PHTH
CHRM2 (modulator; GuideToPharmacology) -> [3H]DIMETHYL-W84
CHRM2 (modulator; GuideToPharmacology); CHRM1 (modulator; GuideToPharmacology) -> KT 5823
CHRM2 (modulator; GuideToPharmacology); CHRM4 (modulator; GuideToPharmacology) -> LY2033298
CHRM3 (DTC) -> VU0365137
CHRM3 (DTC); CHRM2 (DTC) -> ZAMIFENACIN
CHRM3 (TTD) -> CHF 5407
CHRM3 (TTD) -> TRN-157
CHRM3 (TTD) -> (R)-mequitazine (incontinence/respiratory disease), Pierre Fabre
CHRM3 (agonist; ChEMBL); CHRM1 (agonist; ChEMBL); CHRM2 (agonist; ChEMBL) -> TALSACLIDINE
CHRM3 (agonist; ChEMBL); SLC5A7 (DTC) -> ACETYLCHOLINE CHLORIDE
CHRM3 (inhibitor; ChEMBL) -> TIOTROPIUM BROMIDE
CHRM3 (inhibitor; ChEMBL) -> AZD8683
CHRM3 (inhibitor; ChEMBL) -> ACLIDINIUM BROMIDE
CHRM3 (inhibitor; ChEMBL) -> AZD-9164
CHRM3 (inhibitor; ChEMBL) -> CYCLOPENTOLATE HYDROCHLORIDE
CHRM3 (inhibitor; ChEMBL) -> IMIDAFENACIN
CHRM3 (inhibitor; ChEMBL); CHRM1 (inhibitor; ChEMBL) -> HEXOCYCLIUM METHYLSULFATE
CHRM3 (inhibitor; ChEMBL); CHRM1 (inhibitor; ChEMBL) -> TRIDIHEXETHYL CHLORIDE
CHRM3 (inhibitor; ChEMBL); CHRM1 (inhibitor; ChEMBL) -> MEPENZOLATE BROMIDE
CHRM3 (inhibitor; ChEMBL); CHRM1 (inhibitor; ChEMBL); CYP3A4 (DTC) -> OXYPHENCYCLIMINE HYDROCHLORIDE
CHRM3 (inhibitor; ChEMBL, GuideToPharmacology, TTD); CHRM1 (inhibitor; ChEMBL, GuideToPharmacology) -> METHSCOPOLAMINE BROMIDE
CHRM3 (inhibitor; ChEMBL, TEND, TdgClinicalTrial); CHRM1 (inhibitor; ChEMBL, TTD) -> DIPHEMANIL METHYLSULFATE
CHRM3 (inhibitor; ChEMBL, TTD, TdgClinicalTrial) -> TARAFENACIN
CHRM3 (inhibitor; GuideToPharmacology) -> [3H]4-DAMP
